ZNF691 (zinc finger protein 691)
Homo sapiens, ChEA3 tissue library, brain

Content: genes co-expressed with the factor in samples of this tissue

Co-expressed genes (300):
EEF1DP7, SNRPCP16, RP3-354N19.3, RP4-612C19.2, GEMIN8, MKRN5P, RP5-854E16.2, EPHX3, OR8F1P, CTD-2318O12.1, OR1F12P, RP11-178C3.1, ABCB6, ZDHHC8BP, RP11-22B23.2, RP11-170N16.2, WDR45, KLRA1P, RP11-211A18.2, MARS1, KLC4, DUTP1, UTP15, GAPDHP52, CTC-308K20.4,
IFT70B, RP11-311B14.1, PHB1P6, SDCBP, FMO6P, TGIF2, ZNF446, WNT4, RP11-307O1.1, CHMP6, MYL6, ZNF780A, TRDMT1, THSD4, NUP107, FZD6, RP11-65N13.6, KIF22, PHB1P15, OSER1, PCIF1, GALNT3, NANOGP9, GS1-21A4.2, RDH16,
FAM219B, THRAP3, GPR4, RP11-536C10.12, OR7E47P, PRMT5, ANKRD10, RBMS2, FASLG, XRRA1, RP11-863K10.4, AASS, TUBB4BP2, CA13, PTGFRN, PRAMEF19, PSMB5, RND3, TPI1, CCDC163, AK3P3, RP5-966M1.7, RP11-220I1.4, COG7, ADAM3A,
RP11-126O22.7, PPM1D, EIF4A2P3, NCAPH2, SRSF6, RP1-76C18.1, FCF1P7, RP11-126O22.6, FAUP2, CERKL, XX-CR54.1, FTLP19, ZNF22, CTCFL, NBPF14, RP11-676F20.2, ZNF784, TMEM208, MAPK1IP1L, CWC25, GOLGA8M, FRMD8P1, NBPF10, MKI67, SRSF10,
USP4, AC009474.2, GSTP1, JMJD1C, ZNF135, RPL21P28, CHORDC1, ZFHX4, CABP4, R3HCC1L, VTA1, RP4-814D15.2, OR7E140P, SGPL1, SEC31A, OR7E14P, PRICKLE3, PRDX2P1, CPNE1, EFCAB6, RP11-3K24.3, FAM197Y8, ZNF16, PPP1CB, PCBD2,
UBA6, ZNF233, AC027612.3, WNT3, ANKRD20A19P, RP1-309K20.6, RBBP4P1, CFAP107, RP11-74B21.1, DDX10, PAICS, NFRKB, OR7D2, HIGD1C, ASZ1, XKR5, CNEP1R1, H2AZ1, GPATCH8, CNOT9, RP11-728C8.1, STYXL2, RAB18, MCOLN3, VSIG10,
CDC7, F2RL3, POGZ, TSTD2, TMEM236, RP11-572P18.1, KPNA2, RP11-673D15.8, RNF152P1, WDR27, GPX2, DMRTC2, DPYSL2, ABTB3, MEIOC, CLN3, DDAH1, GAPDHP40, SLC22A16, WDR25, IYD, CTD-2116N17.1, MTF2, CTD-2349B8.1, PLK1,
GART, RP11-62E14.2, RP11-386I23.1, MCM3, CTD-2583A14.9, NUP155, TMPRSS9, PIAS1, PPP6R3, LDHB, SDHCP3, CLEC17A, TAS2R43, NUP43, SNRPGP10, RP11-428G5.7, CASP2, ARID2, AC008072.1, ALG6, CTD-2535L24.2, PPP1R36, DDX47, BLOC1S3, CKAP2,
RAMACL, HSP90AB1, ZC3H10, SLC5A1, H3P6, BTF3L4P2, AF111168.1, ENO1, RBKS, DIP2C-AS1, CSNK1A1, ATP5MC2, PPIL4, CASP8AP2, SLCO4C1, ZNF709, UGT2A1, KRABD2, PROSER3, RRM1, CHP2, GRAMD1C, OFCC1, TOP2A, PTTG1,
ACOXL, C2orf68, H1-1, CTD-2192J16.17, RBM4, H3-3B, TMPRSS11B, FAM117B, APAF1, PSMB6, POGLUT1, HARBI1, CDH26, ACSM2A, USP3, TOX3, CWC27, CKS2, CRX, C21orf91, PSMB3, WT1, NEDD1, TUBB, VN1R83P,
SSX1, BROX, ABRA, AAAS, CTA-313A17.3, TUBA1A, MARCKS, FUNDC1, VDAC3, RP11-515E23.1, FER1L5, ZNF835, STMN1, SPAG5, TPH2, DGKA, MOV10, STK31, CDCA7L, SUPT16H, LSM12, TROAP, ATP8B1, FANCD2, SFTPB,
SEMA5B, MAGED2, SPDYE11, PATZ1, LIX1, DNAJC3, PRORP, DDX39A, RPL17P50, PRDX2, KIF20A, ZNF286A, VPS28, CPLX4, MMS22L, AKR1B15, APEX1, BRD8, CKB, MRPL55, MRPS31P5, IQCF3, HAUS8, SRGAP2C, SIVA1
